hsa-miR-493
Homo sapiens, Harmonizome dataset TargetScan Predicted Conserved microRNA Targets

microRNA 493. microRNAs (miRNAs) are short (20-24 nt) non-coding RNAs that are involved in post-transcriptional regulation of gene expression in multicellular organisms by affecting both the stability and translation of mRNAs. miRNAs are transcribed by RNA polymerase II as part of capped and polyadenylated primary transcripts (pri-miRNAs) that can be either protein-coding or non-coding. The primary transcript is cleaved by the Drosha ribonuclease III enzyme to produce an approximately 70-nt stem-loop precursor miRNA (pre-miRNA), which is further cleaved by the cytoplasmic Dicer ribonuclease to generate the mature miRNA and antisense miRNA star (miRNA*) products. The mature miRNA is incorporated into a RNA-induced silencing complex (RISC), which recognizes target mRNAs through imperfect base pairing with the miRNA and most commonly results in translational inhibition or destabilization of the target mRNA. The RefSeq represents the predicted microRNA stem-loop. [provided by RefSeq, Sep 2009] (NCBI Entrez Gene Database, 574450)

Link: http://www.targetscan.org/cgi-bin/targetscan/vert_70/targetscan.cgi?mirg=hsa-miR-493
Set type: microRNA
Association: target gene-microRNA associations predicted using conserved miRNA seed sequences
Measurement: association by computational motif search

Genes (129):
- FOXP2 (forkhead box P2)
- LIAS (lipoic acid synthetase)
- TOMM5 (translocase of outer mitochondrial membrane 5)
- WDR33 (WD repeat domain 33)
- EEIG2 (EEIG family member 2)
- SLC13A1 (solute carrier family 13 member 1)
- FRAS1 (Fraser extracellular matrix complex subunit 1)
- IRAG1 (inositol 1,4,5-triphosphate receptor associated 1)
- ADORA3 (adenosine A3 receptor)
- PRADC1 (protease associated domain containing 1)
- SH2D2A (SH2 domain containing 2A)
- CDC27 (cell division cycle 27)
- KLHL18 (kelch like family member 18)
- NFASC (neurofascin)
- PIAS3 (protein inhibitor of activated STAT 3)
- KCNJ9 (potassium inwardly rectifying channel subfamily J member 9)
- UPF2 (UPF2 regulator of nonsense mediated mRNA decay)
- CIC (capicua transcriptional repressor)
- DYNLRB1 (dynein light chain roadblock-type 1)
- ANKRD29 (ankyrin repeat domain 29)
- MDGA2 (MAM domain containing glycosylphosphatidylinositol anchor 2)
- TBR1 (T-box brain transcription factor 1)
- PEA15 (proliferation and apoptosis adaptor protein 15)
- CPLX1 (complexin 1)
- COL5A1 (collagen type V alpha 1 chain)
- NCKAP1L (NCK associated protein 1 like)
- KCNK10 (potassium two pore domain channel subfamily K member 10)
- RNF4 (ring finger protein 4)
- MAK (male germ cell associated kinase)
- ERG28 (ergosterol biosynthesis 28 homolog)
- ZNF827 (zinc finger protein 827)
- PHLPP2 (PH domain and leucine rich repeat protein phosphatase 2)
- KIF3B (kinesin family member 3B)
- PLAGL2 (PLAG1 like zinc finger 2)
- SYNCRIP (synaptotagmin binding cytoplasmic RNA interacting protein)
- ZNF81 (zinc finger protein 81)
- PHB1 (prohibitin 1)
- C15orf32 (chromosome 15 putative open reading frame 32)
- SLC24A2 (solute carrier family 24 member 2)
- ZMAT3 (zinc finger matrin-type 3)
- PRELID2 (PRELI domain containing 2)
- RND2 (Rho family GTPase 2)
- ST13 (ST13 Hsp70 interacting protein)
- FAM174B (family with sequence similarity 174 member B)
- ALG9 (ALG9 alpha-1,2-mannosyltransferase)
- HECTD4 (HECT domain E3 ubiquitin protein ligase 4)
- E2F1 (E2F transcription factor 1)
- GIGYF2 (GRB10 interacting GYF protein 2)
- C1orf185 (chromosome 1 open reading frame 185)
- CAMK1D (calcium/calmodulin dependent protein kinase ID)
- TPRG1 (tumor protein p63 regulated 1)
- PSMD7 (proteasome 26S subunit, non-ATPase 7)
- POLD3 (DNA polymerase delta 3, accessory subunit)
- EIF4G2 (eukaryotic translation initiation factor 4 gamma 2)
- SLC12A3 (solute carrier family 12 member 3)
- ETF1 (eukaryotic translation termination factor 1)
- TMEM35A (transmembrane protein 35A)
- AAK1 (AP2 associated kinase 1)
- TMEM25 (transmembrane protein 25)
- FMR1 (fragile X messenger ribonucleoprotein 1)
- SLTM (SAFB like transcription modulator)
- CFAP263 (cilia and flagella associated protein 263)
- BICRAL (BICRA like chromatin remodeling complex associated protein)
- HNRNPU (heterogeneous nuclear ribonucleoprotein U)
- AMPD3 (adenosine monophosphate deaminase 3)
- UBAP2L (ubiquitin associated protein 2 like)
- IL16 (interleukin 16)
- NCOR2 (nuclear receptor corepressor 2)
- USF3 (upstream transcription factor family member 3)
- FRMPD4 (FERM and PDZ domain containing 4)
- EEF1A1 (eukaryotic translation elongation factor 1 alpha 1)
- GPC6 (glypican 6)
- UBE2G1 (ubiquitin conjugating enzyme E2 G1)
- GUCA1B (guanylate cyclase activator 1B)
- CRACD (capping protein inhibiting regulator of actin dynamics)
- CCNG2 (cyclin G2)
- HNRNPA3 (heterogeneous nuclear ribonucleoprotein A3)
- XKR6 (XK related 6)
- ANKRD17 (ankyrin repeat domain 17)
- DENND1B (DENN domain containing 1B)
- CDK19 (cyclin dependent kinase 19)
- STRN (striatin)
- ELK4 (ETS transcription factor ELK4)
- XPR1 (xenotropic and polytropic retrovirus receptor 1)
- ARID1B (AT-rich interaction domain 1B)
- CAPN6 (calpain 6)
- TCEANC2 (transcription elongation factor A N-terminal and central domain containing 2)
- DLG3 (discs large MAGUK scaffold protein 3)
- SLC2A3 (solute carrier family 2 member 3)
- MAF (MAF bZIP transcription factor)
- SPOPL (speckle type BTB/POZ protein like)
- BSDC1 (BSD domain containing 1)
- ZSCAN30 (zinc finger and SCAN domain containing 30)
- RAB22A (RAB22A, member RAS oncogene family)
- LHX1 (LIM homeobox 1)
- EFNA5 (ephrin A5)
- LTBP2 (latent transforming growth factor beta binding protein 2)
- CDR2L (cerebellar degeneration related protein 2 like)
- GATAD2B (GATA zinc finger domain containing 2B)
- UHMK1 (U2AF homology motif kinase 1)
- POLR2J3 (RNA polymerase II subunit J3)
- KCNAB1 (potassium voltage-gated channel subfamily A regulatory beta subunit 1)
- N4BP1 (NEDD4 binding protein 1)
- PDE4D (phosphodiesterase 4D)
- DENND5B (DENN domain containing 5B)
- STEAP4 (STEAP4 metalloreductase)
- SEMA4F (ssemaphorin 4F)
- KPNA1 (karyopherin subunit alpha 1)
- TBC1D20 (TBC1 domain family member 20)
- ZBTB34 (zinc finger and BTB domain containing 34)
- BBC3 (BCL2 binding component 3)
- C1orf21 (chromosome 1 open reading frame 21)
- TET3 (tet methylcytosine dioxygenase 3)
- PURB (purine rich element binding protein B)
- ZNF618 (zinc finger protein 618)
- ARK2N (arkadia (RNF111) N-terminal like PKA signaling regulator 2N)
- MAP2K7 (mitogen-activated protein kinase kinase 7)
- PLXNA2 (plexin A2)
- TIA1 (TIA1 cytotoxic granule associated RNA binding protein)
- SH3TC2 (SH3 domain and tetratricopeptide repeats 2)
- QKI (QKI, KH domain containing RNA binding)
- PITPNM2 (phosphatidylinositol transfer protein membrane associated 2)
- ZNF652 (zinc finger protein 652)
- ABHD2 (abhydrolase domain containing 2, acylglycerol lipase)
- NAV1 (neuron navigator 1)
- KCMF1 (potassium channel modulatory factor 1)
- POU2F1 (POU class 2 homeobox 1)
- IGF1R (insulin like growth factor 1 receptor)
- CXorf38 (chromosome X open reading frame 38)
